aniridia
Mus musculus, Mouse Genome Informatics, Mammalian Phenotype annotations of single-gene genotypes

abnormality in which there is only a rudimentary iris, due to the failure of optic cup growth

Identifier: MP:0005261
Parent terms: is a abnormal eye development; is a abnormal iris morphology

Genes whose perturbation gives this phenotype (5):
- Pax6 (paired box 6): Pax6<Sey-Dey>/Pax6<+> PMID:2173141; Pax6<tm1Gfs>/Pax6<tm1Gfs> PMID:11983873
- Mab21l1 (mab-21-like 1): Mab21l1<tm1Nao>/Mab21l1<tm1Nao> PMID:12642482
- Stk35 (serine/threonine kinase 35): Stk35<tm1Kll>/Stk35<tm1Kll> PMID:29970477
- Otx2 (orthodenticle homeobox 2): Otx2<tm1Sia>/Otx2<+> PMID:7590242
- Tfap2a (transcription factor AP-2, alpha): Tfap2a<tm1Will>/Tfap2a<tm1Will> PMID:9918694
